# mitotic cytokinesis checkpoint signaling (GO:0044878)

Organism: Homo sapiens
Source: miEAA, GO Annotations indirect mature

microRNAs (59):
- hsa-let-7a-5p
- hsa-let-7b-5p
- hsa-let-7e-5p
- hsa-let-7i-5p
- hsa-miR-103a-3p
- hsa-miR-107
- hsa-miR-1224-3p
- hsa-miR-124-3p
- hsa-miR-125b-5p
- hsa-miR-1260a
- hsa-miR-1260b
- hsa-miR-1290
- hsa-miR-148a-3p
- hsa-miR-155-5p
- hsa-miR-15a-5p
- hsa-miR-15b-5p
- hsa-miR-16-5p
- hsa-miR-181a-2-3p
- hsa-miR-195-5p
- hsa-miR-2278
- hsa-miR-24-3p
- hsa-miR-2909
- hsa-miR-30c-2-3p
- hsa-miR-3117-3p
- hsa-miR-3167
- hsa-miR-3189-5p
- hsa-miR-32-3p
- hsa-miR-324-3p
- hsa-miR-424-5p
- hsa-miR-4278
- hsa-miR-4310
- hsa-miR-4476
- hsa-miR-4519
- hsa-miR-455-3p
- hsa-miR-4668-3p
- hsa-miR-4714-3p
- hsa-miR-4758-3p
- hsa-miR-4768-3p
- hsa-miR-4775
- hsa-miR-497-5p
- hsa-miR-532-3p
- hsa-miR-5699-5p
- hsa-miR-6077
- hsa-miR-615-3p
- hsa-miR-6499-3p
- hsa-miR-6509-3p
- hsa-miR-665
- hsa-miR-6733-3p
- hsa-miR-6783-5p
- hsa-miR-6789-5p
- hsa-miR-6824-5p
- hsa-miR-6838-5p
- hsa-miR-6876-5p
- hsa-miR-7-5p
- hsa-miR-7157-5p
- hsa-miR-766-5p
- hsa-miR-8065
- hsa-miR-876-5p
- hsa-miR-92a-3p
